Organism: Homo sapiens
Source: miEAA, GO Annotations indirect mature

microRNAs (31):
hsa-miR-373-5p, hsa-miR-3924, hsa-miR-155-5p, hsa-miR-670-5p, hsa-miR-371a-5p, hsa-miR-4766-5p, hsa-miR-6895-3p, hsa-miR-8063, hsa-miR-190a-3p, hsa-miR-6818-3p, hsa-miR-339-5p, hsa-miR-32-5p, hsa-miR-593-3p, hsa-miR-93-3p, hsa-miR-1236-3p, hsa-miR-578, hsa-miR-616-5p, hsa-miR-124-3p, hsa-miR-484, hsa-miR-4698, hsa-miR-371b-5p, hsa-miR-645, hsa-miR-5011-5p, hsa-miR-92b-3p, hsa-miR-372-5p,
hsa-miR-92a-3p, hsa-miR-101-3p, hsa-miR-935, hsa-miR-6715b-3p, hsa-miR-6715a-3p, hsa-miR-1277-5p

microRNA set: wax biosynthetic process (GO:0010025)
